developmental and epileptic encephalopathy 38
Caenorhabditis elegans, Alliance of Genome Resources disease annotations

A developmental and epileptic encephalopathy characterized by onset of seizures between 4 and 7 months of age, severely impaired global development, hypotonia with poor head control, and visual inattention that has material basis in homozygous or compound heterozygous mutation in the ARV1 gene on chromosome 1q42.

Identifier: DOID:0080417
Synonyms: DEE38; early infantile epileptic encephalopathy 38; EIEE38; glycosylphosphatidylinositol biosynthesis defect 23; GPIBD23
Parent terms: is a early infantile epileptic encephalopathy; is a autosomal recessive disease; is a developmental and epileptic encephalopathy; is a Glycosylphosphatidylinositol Deficiency
Evidence codes: IEA electronic annotation

Associated genes (1):
- arv-1 (Protein ARV): implicated via orthology, IEA based on ARV1 (Hsa), ARV1 (Sce)
